HOXD-AS1
Homo sapiens, miEAA, NPInter mature

microRNAs (5):
hsa-miR-106a-3p hsa-miR-130a-3p hsa-miR-296-3p hsa-miR-493-5p hsa-miR-520f-3p
